Organism: Rattus norvegicus
Source: Alliance of Genome Resources disease annotations
Evidence codes: IEA electronic annotation

Associated genes (6):
- Bmpr1a (bone morphogenetic protein receptor type 1A): implicated via orthology, IEA based on Bmpr1a (Mmu)
- Map3k7 (mitogen activated protein kinase kinase kinase 7): implicated via orthology, IEA based on Map3k7 (Mmu)
- Myh6 (myosin heavy chain 6): implicated via orthology, IEA based on MYH6 (Hsa)
- Prkag1 (protein kinase AMP-activated non-catalytic subunit gamma 1): implicated via orthology, IEA based on SNF4 (Sce)
- Prkag2 (protein kinase AMP-activated non-catalytic subunit gamma 2): implicated via orthology, IEA based on PRKAG2 (Hsa), Prkag2 (Mmu), SNF4 (Sce)
- Prkag3 (protein kinase AMP-activated non-catalytic subunit gamma 3): implicated via orthology, IEA based on SNF4 (Sce)

Disease: Wolff-Parkinson-White syndrome
A form of ventricular pre-excitation characterized by a short PR interval and a long QRS interval with a delta wave. In this syndrome, atrial impulses are abnormally conducted to the HEART VENTRICLES via an ACCESSORY CONDUCTING PATHWAY that is located between the wall of the right or left atria and the ventricles, also known as a BUNDLE OF KENT. The inherited form can be caused by mutation of PRKAG2 gene encoding a gamma-2 regulatory subunit of AMP-activated protein kinase.
Identifier: DOID:384
Synonyms: anomalous atrioventricular excitation; anomalous A-V excitation; anomalous ventricular excitation syndrome; Auriculoventricular Accessory Pathway Syndrome; False Bundle-Branch Block Syndrome; Ventricular Pre-Excitation with Arrhythmia
Parent terms: is a heart conduction disease; is a congenital heart disease; is a Pre-Excitation Syndromes
